GO term: N-acetylglucosaminyldiphosphodolichol N-acetylglucosaminyltransferase activity
Species: Rattus norvegicus
Database: Gene Ontology annotations
Description: Catalysis of the reaction: UDP-N-acetyl-D-glucosamine + N-acetyl-D-glucosaminyl-diphosphodolichol = UDP + N,N''-diacetylchitobiosyldiphosphodolichol.
Identifier: GO:0004577
Parent terms: is a acetylglucosaminyltransferase activity
Aspect: molecular function
Evidence codes: ISO sequence orthology; ISS sequence or structural similarity

Genes annotated directly (1):
- Alg13 (ALG13, UDP-N-acetylglucosaminyltransferase subunit): enables, ISS; ISO

Shown not to apply (1):
- Alg13 : enables, ISO
